GO term: amine metabolic process
Species: Arabidopsis thaliana
Database: Gene Ontology annotations
Description: The chemical reactions and pathways involving any organic compound that is weakly basic in character and contains an amino or a substituted amino group. Amines are called primary, secondary, or tertiary according to whether one, two, or three carbon atoms are attached to the nitrogen atom.
Identifier: GO:0009308
Synonyms: amine metabolism; cellular amine metabolic process
Parent terms: is a metabolic process
Child terms with annotated genes: biogenic amine metabolic process (62); ethanolamine metabolic process (2); amine biosynthetic process (45); amine catabolic process (11); cytokinin metabolic process (38)
Aspect: biological process
Evidence codes: IBA biological aspect of ancestor; IEA electronic annotation

Genes annotated directly (3):
- AT1G31490 (HXXXD-type acyl-transferase family protein): involved in, IEA
- AT4G12280 (copper amine oxidase family protein): involved in, IEA
- AT4G12290 (Copper amine oxidase family protein): involved in, IEA

Genes annotated directly: involved in, IEA; IBA (8):
AO1, At1g31672, AT1G31690, AT1G31710, AT2G42490, AT3G43670, AT4G12270, CuAO1

Further genes annotated to more specific terms (97):
ACL5, ADC1, ADC2, APT1, ARGAH1, ARGAH2, ASA1, ASA2, ASB1, AT1G24807, AT1G24909, AT1G25083, AT1G25155, AT1G58460, AT2G04400, AT2G25150, AT3G17717, AT3G25570, AT3G30580, AT3G47170, AT3G55870, AT4G02610, AT4G26483, AT4G29530, AT4G33800,
AT5G15950, AT5G28237, AT5G38790, AT5G48220, AT5G57890, BUD2, CKX1, CKX2, CKX3, CKX4, CKX5, CKX6, CKX7, CM3, CYP735A1, CYP735A2, CYP83B1, CYP98A8, CYP98A9, DHS, EMB1075, EMB1873, EMB3006, ETR1, IPT1,
IPT2, IPT3, IPT4, IPT5, IPT6, IPT7, IPT8, LOG1, LOG2, LOG3, LOG4, LOG5, LOG6, LOG7, LOG8, LOG9, MYB34, NAS1, NAS2, NAS3, NAS4, NLP1, PAI1, PAI2, PAI3,
PAO1, PAO2, PAO3, PAO4, PAO5, RGLG2, SAMDC, SDT, SOB5, SOFL1, SOFL2, SPDS1, SPDS2, SPDS3, STM, TRP1, TSA1, TSB1, TSB2, TSBtype2, UGT76C2, XPL1
